Relations of Homo sapiens MRPS35 in MSigDB transcription factor motif sets, through Pathway Commons

MRPS35 has its expression controlled by SP1.